MNT (MAX network transcriptional repressor)
Homo sapiens, TransmiR v3, literature

Repressed microRNAs (6):
- hsa-mir-17: PMID 21806958
- hsa-mir-92a-1: PMID 21806958
- hsa-mir-20a: PMID 21806958
- hsa-mir-18a: PMID 21806958
- hsa-mir-19a: feedback loop; PMID 21806958
- hsa-mir-19b-1: feedback loop; PMID 21806958
